GOBP_REGULATION_OF_PHOSPHOLIPID_METABOLIC_PROCESS
Homo sapiens, MSigDB 2026.2.Hs, GO biological process

regulation of phospholipid metabolic process

Exact source: GO:1903725

Members (39):
- GRPEL2 (GrpE like 2, mitochondrial)
- LPIN1 (lipin 1)
- SPATA18 (spermatogenesis associated 18)
- DNAJC19 (DnaJ heat shock protein family (Hsp40) member C19)
- PHB2 (prohibitin 2)
- DGKH (diacylglycerol kinase eta)
- APOC2 (apolipoprotein C2)
- PDGFB (platelet derived growth factor subunit B)
- ENPP7 (ectonucleotide pyrophosphatase/phosphodiesterase 7)
- PITPNM1 (phosphatidylinositol transfer protein membrane associated 1)
- TAFAZZIN (tafazzin, phospholipid-lysophospholipid transacylase)
- SCP2 (sterol carrier protein 2)
- CHRM5 (cholinergic receptor muscarinic 5)
- ABCA2 (ATP binding cassette subfamily A member 2)
- XBP1 (X-box binding protein 1)
- CHP1 (calcineurin like EF-hand protein 1)
- NR1H4 (nuclear receptor subfamily 1 group H member 4)
- PDGFA (platelet derived growth factor subunit A)
- MTMR1 (myotubularin related protein 1)
- RAB38 (RAB38, member RAS oncogene family)
- MTMR9 (myotubularin related protein 9)
- CAPN2 (calpain 2)
- MTMR2 (myotubularin related protein 2)
- HTR2B (5-hydroxytryptamine receptor 2B)
- MTMR3 (myotubularin related protein 3)
- MIR30C1 (microRNA 30c-1)
- PLCH2 (phospholipase C eta 2)
- GNB3 (G protein subunit beta 3)
- PRKCD (protein kinase C delta)
- PITPNM2 (phosphatidylinositol transfer protein membrane associated 2)
- ABCA3 (ATP binding cassette subfamily A member 3)
- APOC1 (apolipoprotein C1)
- ACSL3 (acyl-CoA synthetase long chain family member 3)
- FABP3 (fatty acid binding protein 3)
- HTR2C (5-hydroxytryptamine receptor 2C)
- SCARB1 (scavenger receptor class B member 1)
- HTR2A (5-hydroxytryptamine receptor 2A)
- MFSD2A (MFSD2 lysolipid transporter A, lysophospholipid)
- LDLR (low density lipoprotein receptor)
